CXCL14 (Homo sapiens): relations recorded in curated interaction databases

CXCL14 interacts with ACTR10 (BioGRID) [PMID 33961781]; APP (BioGRID) [PMID 21832049]; CCL11 (IntAct/BioGRID) [PMID 28381538]; CCL13 (IntAct/BioGRID) [PMID 28381538]; CCL17 (IntAct) [PMID 28381538]; CCL21 (IntAct/BioGRID) [PMID 28381538]; CCL26 (IntAct/BioGRID) [PMID 28381538]; CCL28 (IntAct/BioGRID) [PMID 28381538]; CCL5 (IntAct/BioGRID) [PMID 28381538]; CHCHD2 (BioGRID) [PMID 33961781]; CTNNBL1 (BioGRID) [PMID 33961781]; CXCL10 (IntAct/BioGRID) [PMID 28381538]; CXCL11 (IntAct/BioGRID) [PMID 28381538]; CXCL12 (IntAct/BioGRID) [PMID 28381538]; CXCL17 (IntAct/BioGRID) [PMID 28381538]; CXCL2 (IntAct/BioGRID) [PMID 28381538]; CXCL5 (IntAct/BioGRID) [PMID 28381538]; CXCL9 (IntAct/BioGRID) [PMID 28381538]; CXCR4 (IntAct) [PMID 23669361]; DCTN3 (BioGRID) [PMID 33961781]; DCTN5 (BioGRID) [PMID 33961781]; DCTN6 (BioGRID) [PMID 33961781]; DLD (IntAct/BioGRID) [PMID 29128334]; F2R (BioGRID) [PMID 30204129]; GPR85 (BioGRID) [PMID 30204129].
CXCL14 interacts with JMJD6 (BioGRID) [PMID 30204129]; KLRC1 (BioGRID) [PMID 30204129]; LMNA (BioGRID) [PMID 24623722]; PF4 (IntAct/BioGRID) [PMID 28381538]; PLS1 (BioGRID) [PMID 33961781]; PPBP (IntAct/BioGRID) [PMID 28381538]; PROM1 (IntAct) [PMID 23084749]; RBM14 (BioGRID) [PMID 33961781]; REL (IntAct/BioGRID) [PMID 21988832]; ROBO3 (BioGRID) [PMID 30204129]; RPRD1B (BioGRID) [PMID 33961781]; SERPINB8 (BioGRID) [PMID 33961781]; SLAMF6 (BioGRID) [PMID 30204129]; TEX11 (IntAct/BioGRID) [PMID 25416956]; TNFRSF10C (BioGRID) [PMID 30204129]; TRIM23 (IntAct/BioGRID) [PMID 25416956]; TRPM3 (BioGRID) [PMID 33961781]; XCL1 (IntAct/BioGRID) [PMID 28381538].